Organism: Rattus norvegicus
Source: Rat Genome Database disease ontology annotations
Evidence codes: ISO sequence orthology

Genes annotated directly (1):
- Rpl15 (ribosomal protein L15): ISO from OMIM

Disease: Diamond-Blackfan anemia 12
A Diamond-Blackfan anemia that has material basis in heterozygous mutation in the RPL15 gene on chromosome 3p24.2.
Identifier: DOID:0111882
Synonyms: DBA12; RPL15-RELATED CONDITION; RPL15-related Diamond-Blackfan anemia
Parent terms: is a autosomal dominant disease; is a Diamond-Blackfan anemia
